Organism: Homo sapiens
Source: Harmonizome dataset Rummagene Transcription Factor Associations 2026
Set type: transcription factor
Association: gene-transcription factor associations from automated text-mining of biomedical literature
Measurement: association by text-mining

Genes (22):
PLOD2, PTGS2, KPNA2, MIEN1, JAG1, PTEN, ULK2, RB1, NAMPT, USP9X, NR2C2, HAS2, TAB1, HGF, SMAD1, IGF1, LARP1, TRAF5, ST8SIA4, TLR4, IGF1R, PDE4A

Gene set: PMC11648501-evcna-2-3-202-SupplementaryMaterials.pdf-34-GATA4_GATA4
Study: PMC11648501
